Gene list: Pure Red-Cell Aplasia
Species: Homo sapiens
Database: Enrichr library DisGeNET
Set type: genes associated with a disease
Resource: https://www.disgenet.org

Genes (13):
- ABO (ABO, alpha 1-3-N-acetylgalactosaminyltransferase and alpha 1-3-galactosyltransferase)
- BCR (BCR activator of RhoGEF and GTPase)
- EPO (erythropoietin)
- FLVCR1 (FLVCR choline and heme transporter 1)
- HAMP (hepcidin antimicrobial peptide)
- HLA-DQB1 (major histocompatibility complex, class II, DQ beta 1)
- HLA-DRB1 (major histocompatibility complex, class II, DR beta 1)
- HT (Hashimoto thyroiditis)
- IL4 (interleukin 4)
- RPS17 (ribosomal protein S17)
- RPS19 (ribosomal protein S19)
- RPS24 (ribosomal protein S24)
- STAT3 (signal transducer and activator of transcription 3)
